Organism: Homo sapiens
Source: Harmonizome dataset CTD Gene-Chemical Interactions
Set type: chemical
Association: gene-chemical associations by manual literature curation
Measurement: association by literature curation

Genes (16):
- BCL2 (BCL2 apoptosis regulator)
- CASP3 (caspase 3)
- CASP8 (caspase 8)
- CASP9 (caspase 9)
- CAT (catalase)
- EDN1 (endothelin 1)
- GYS2 (glycogen synthase 2)
- IFNG (interferon gamma)
- IL10 (interleukin 10)
- IL1B (interleukin 1 beta)
- IL6 (interleukin 6)
- IRS1 (insulin receptor substrate 1)
- MPO (myeloperoxidase)
- PYGL (glycogen phosphorylase L)
- SLC2A1 (solute carrier family 2 member 1)
- TNF (tumor necrosis factor)

Gene set: nymphayol
Link: http://ctdbase.org/detail.go?type=chem&acc=C000594859
